Chromosome 10 monosomy 10q
Homo sapiens, Enrichr library Rare Diseases AutoRIF Gene Lists

Set type: genes associated with a disease
Resource: https://amp.pharm.mssm.edu/geneshot/

Genes (21):
- AMH (anti-Mullerian hormone)
- ARMS2 (age-related maculopathy susceptibility 2)
- ATE1 (arginyltransferase 1)
- BMPR1A (bone morphogenetic protein receptor type 1A)
- C10orf90 (chromosome 10 open reading frame 90)
- CALY (calcyon neuron specific vesicular protein)
- FGFR2 (fibroblast growth factor receptor 2)
- HLA-B (major histocompatibility complex, class I, B)
- HTRA1 (HtrA serine peptidase 1)
- KMT2D (lysine methyltransferase 2D)
- MAMDC4 (MAM domain containing 4)
- MBP (myelin basic protein)
- NOTCH2 (notch receptor 2)
- NTM (neurotrimin)
- OPCML (opioid binding protein/cell adhesion molecule like)
- PTEN (phosphatase and tensin homolog)
- PTER (phosphotriesterase related)
- PTPN11 (protein tyrosine phosphatase non-receptor type 11)
- SEC16A (SEC16 homolog A, endoplasmic reticulum export factor)
- TBX5 (T-box transcription factor 5)
- WDR11 (WD repeat domain 11)
